Fatty acid measurement
Homo sapiens, Enrichr library DisGeNET

Set type: genes associated with a disease
Resource: https://www.disgenet.org

Genes (25):
- ALG14 (ALG14 UDP-N-acetylglucosaminyltransferase subunit)
- ATP8A2 (ATPase phospholipid transporting 8A2)
- CHRM3 (cholinergic receptor muscarinic 3)
- CNN3 (calponin 3)
- COG3 (component of oligomeric golgi complex 3)
- DIAPH3 (diaphanous related formin 3)
- EMG1 (EMG1 N1-specific pseudouridine methyltransferase)
- FADS1 (fatty acid desaturase 1)
- FADS2 (fatty acid desaturase 2)
- FEN1 (flap structure-specific endonuclease 1)
- GCKR (glucokinase regulator)
- HIF1AN (hypoxia inducible factor 1 subunit alpha inhibitor)
- LINC01483 (long independently transcribed non-coding RNA 1483)
- LPCAT3 (lysophosphatidylcholine acyltransferase 3)
- MYO3B (myosin IIIB)
- MYRF (myelin regulatory factor)
- PHB2 (prohibitin 2)
- PKD2L1 (polycystin 2 like 1, transient receptor potential cation channel)
- SFXN5 (sideroflexin 5)
- SHISA9 (shisa family member 9)
- SNX29 (sorting nexin 29)
- TLCD4-RWDD3 (TLCD4-RWDD3 readthrough)
- TMEM258 (transmembrane protein 258)
- TRIM58 (tripartite motif containing 58)
- ZNF804B (zinc finger protein 804B)
